Pathway: plasmalogen biosynthetic pathway
Species: Rattus norvegicus
Database: Rat Genome Database Pathway Ontology annotations
Description: Those metabolic reactions involved in the synthesis of plasmalogen.
Identifier: PW:0001877
Parent terms: is a plasmalogen metabolic pathway
Evidence codes: ISO sequence orthology

Genes annotated directly: ISO from SMPDB (5):
- Agpat1 (1-acylglycerol-3-phosphate O-acyltransferase 1)
- Agps (alkylglycerone phosphate synthase)
- Cept1 (choline/ethanolamine phosphotransferase 1)
- Gnpat (glyceronephosphate O-acyltransferase)
- Plpp1 (phospholipid phosphatase 1)
